# leukocyte disease

Organism: Homo sapiens
Source: Harmonizome dataset GWASdb SNP-Disease Associations
Set type: disease
Association: gene-disease associations by manual GWAS curation
Measurement: genetic association by data aggregation from genome-wide association and other genetic association studies

Genes (1028):
RPL22L1, LNPEP, IPO8, GPX2, GPATCH4, TNPO3, SMC1B, SMG7, SNAPC4, KCTD10, HLA-DQA1, MED4, GOLGB1, ENTPD3, TSBP1, GEN1, NDUFA13, PEX6, GNB1L, SLF2, FAM20A, SH2B3, RBM39, ABI3BP, MRPS17,
TGM5, KIAA1328, EEF1D, NMRAL1, DNAAF9, NDUFV3, GPR161, INTS9, PLA2G4C, TMEM128, PYGM, ERCC3, CRHR1, RAB23, BBS2, CERS5, GATAD2A, PTPRD, ABCC3, IL33R, VRK3, SPRED2, TMEM156, MCPH1, CLRN2,
HSD17B12, MBNL1, RABEP1, C1orf115, CARD8, ODF2L, FGD6, BRCA1, RAB5C, USP13, UROS, ARHGEF19, MB21D2, CTSH, DCTN5, TTC21A, JAKMIP3, MSH3, PIGF, ENTPD1, SPRYD4, PACSIN2, TMEM129, ZNF207, MRPL14,
GAK, ARHGEF15, SMG1, SEC16A, PCNX2, UBASH3A, ATG10, CMAHP, FLNB, SYN3, KIF24, IGFLR1, EPS8L2, ANKIB1, TAF1B, BLK, IRAK2, TAMM41, RANGAP1, ACAP1, ROBO2, TAPBPL, RCHY1, SORCS2, MCOLN2,
GLIS3, QRSL1, GSTM3, USF1, DNMT3B, SGCZ, TTC3, CARINH, SLC39A11, EEF1G, ZNF559, ASTN2, ZFYVE19, RDH10, ALDH7A1, IQCB1, TTC7A, CPEB4, YIPF7, GTF2H1, ACLY, NCAPD2, ERC1, SHLD1, SPRYD7,
LIN52, UQCC5, TMCO4, WWOX, SPTLC2, ADCY10, RAB31, PRPF6, TAX1BP1, KHNYN, N4BP2, RAMP1, TYW1, VASP, FBXW8, PRH1-PRR4, NDUFAF2, IQGAP2, LOC400794, EMC8, WNT3, NCOA4, POC1B, RNF32, SLC25A16,
POLR1A, SPG7, TSEN2, ABHD12, CNPY4, CEP89, LPCAT1, PKHD1L1, MCTP1, SEC31A, KLHL23, P4HA3, PRKD1, RORA, MCM3AP, C21orf91-OT1, STYXL1, RNASET2, GRIA4, PM20D2, HSPBAP1, WDR35, EEF1AKMT3, CENATAC, CENPQ,
RPA2, ZNF117, PTPN1, TTI2, ADTRP, SLC7A7, ARHGAP44, TNFRSF1A, GABARAPL2, TESK2, ABHD10, EIF2AK1, ZNF148, PRKAA2, SH2D3A, MAP3K1, EBF1, NTNG1, CGGBP1, DAB2IP, ALDH9A1, RSU1, FER1L4, RHOQ, TRERF1,
ALDH1L2, TRA2A, SLC24A3, CDKL1, LOC284837, SURF4, PRTG, LRRC8B, TYMS, C4orf33, MTX3, SOCS5, GPC5, SLC13A1, WDR36, ZBTB25, KLB, SAR1A, NDUFAB1, ATG2B, EXOSC7, GIPC2, TEP1, SNX29, UEVLD,
SPEF2, MATN2, ESRRG, TSPAN10, SLFN5, FBLN5, C1QTNF3-AMACR, LEPR, OSTF1, BAALC, TNXB, ALPK1, ZNF536, NMNAT1, SCARA5, PDE4D, MRPL52, FCRLB, WDR41, SMG6, SMARCB1, SOCS6, LOC100507616, FAS, GNA12,
CD69, ATXN2L, NUP210, LRRC23, LHFPL6, PIGN, FTCDNL1, OSBP2, ULK3, ALPK3, HS3ST2, LRIG1, ADAMTS18, LOC100129620, ARHGAP18, ZNF333, NFATC1, KDELR3, HSF2BP, DOCK7, LOC284294, CEP72, DCPS, AHI1-DT, HMGXB3,
UBA6, TMF1, RNF14, CRYL1, WLS, TSGA10, ZNF607, UFSP2, LOC100133286, NMT2, OSBPL3, EAF2, BCL2L12, GAS7, ATP6V1G3, EPB41L2, TAP2, CSMD1, MAP3K5, CTSS, SNTG2, ERGIC1, VAV3, DENND1C, KAZN,
TBC1D10A, TMC3, GNPTAB, GSDMB, RAB2A, ALPL, AKNAD1, GRM7, MACC1, NCOR2, CHODL, S100B, CPSF2, APTX, STYK1, CNDP2, SGPP2, CHTOP, ANK3, SEC61A2, TOM1, ARMS2, AHRR, PRKN, CNTNAP2,
CNTNAP5, ULK4, CASC15, PLPP3, BRWD1, CRCP, MIR100HG, RASAL1, RAD51, PCSK6, CIT, RBM6, CTNNA2, LOC645177, ADAM23, LHPP, PLCG2, PEAK1, LDLRAD3, PTBP3, TBCA, UBAP2L, ZNF486, ABR, AGA,
ITGA2, XAB2, C12orf42, DACH1, ARHGEF28, MICAL2, P2RX7, MEI1, TCP11L1, TNS1, ASB3, BMPER, TMEM131L, IL1RN, C13orf42, ALDH3A2, LY86-AS1, VEPH1, MAPK4, GPR158, ARMC9, TACR3, DOK6, CCSER1, COL4A2,
BEST3, SLIT3, CELF3, FOXRED1, KCNMB2, LARGE1, TTLL5, PPA1, POLE4, UTP6, SPTLC3, ZNF501, ZNF10, SPAG16, RBMS1, ZNF365, TEX2, TRHDE, TRPV4, EHD4, ARB2A, GFM1, RASSF5, SPATA13, YES1,
TECPR1, CDH4, SLC22A23, MANBA, FBXO11, GAS2, AGBL4, LOC100287651, PCNX1, RALB, PAK6, ACOXL, ME3, CHST14, VIRMA, SMARCA4, C9orf153, NLRC4, THSD4, SLC30A6, PTPRE, AGAP1, IKZF1, TNS3, PRKCZ,
NAV1, TMTC4, RD3, EGFLAM, GRIN2A, ATF3, RABGAP1L, SNF8, TRAF5, DAG1, TEKTL1, LCP1, ZNF473, ABCA10, RNF220, FOXJ3, C6orf52, INSC, FYB2, SORBS2, CDH13, ITGAL, MUTYH, KDM4D, AOX2P,
PDZD2, DDX18, SLC8A1, CSMD2, ZNF132, SCHIP1, CCT5, GPX6, SNX7, ZNF471, NEGR1, ESR1, ZNF91, ITGB5, RIN3, CCDC3, ZDHHC2, ARHGEF10, FHDC1, LOC100128988, TCF12, ZFP3, ATF2, XYLT1, DLG2,
SHCBP1, FOXN3, SFMBT2, TTC27, HTR1F, ZNF146, NCKAP5, EYS, FIG4, LINC01551, BSPRY, TRPV2, OR52E4, LRRC4C, PCDH15, CDHR2, FSTL5, UNC5C, SPINT2, CENPO, USP48, CLDN10, COL14A1, ARSB, CAMTA2,
N4BP1, POLR1E, TMEM221, NKAIN2, FRK, NLRP2, PPP2R2B, KCNH6, CHID1, RACK1, CA10, DNMT3A, MBOAT1, C12orf60, KHDRBS3, ARHGAP15, C19orf12, PREX2, MICU1, MDN1, PDE9A, ACP6, ALPK2, THSD7A, PCDH9,
LINC00486, ABCA11P, RGS22, EIF4E3, RTN4RL1, PTGR1, CRIM1, AAA1, BCAS3, PCP4, RPTOR, SNRNP70, TMEM132C, THRB, DNHD1, AKAP9, DIAPH3, LRRC66, DNAAF10, ASB2, SHISA9, SGMS1, VARS2, SCAMP2, RBFOX1,
LOC339166, NRROS, NME4, LAMA2, KCNQ5, FANCA, ARHGEF18, SMARCA5, PPAT, IFI44L, GPX5, NHERF1, VWF, VSTM2L, GFRA1, ACTR3, TYR, C8A, PRMT8, PLCB1, EFCAB11, STXBP5, UNC13C, TNFRSF18, DIRC3,
FAM162A, CCDC25, NAV2, TREML2, FAM221A, TASOR, ASIC2, SLC29A1, CPQ, FOXP1, TUSC3, PDE11A, TCP11L2, SPATC1, CDCA7L, COX7B2, ADARB1, SUN1, TACR1, PHACTR2, PTPRN2, DAB1, CHMP2B, TNRC18, BRD2,
DCC, DOCK2, RGSL1, TRAPPC8, C10orf90, PKHD1, ZNF668, NPC1L1, DLGAP1, PLEKHD1, EPHA4, HMOX2, AOX1, SOX2-OT, WDFY4, MAP3K3, PREP, C9orf72, FGF1, NUP93, RAB10, LINC02389, KAT6B, TBC1D22A, F13A1,
ADGRA2, TBC1D15, COPZ1, MTHFD1, CDH11, LBP, MAML2, FGD4, DDAH1, CATSPERD, ACTN4, TENM2, POLR1D, CPA6, MPPED2, CTIF, NAT9, PRUNE2, HS6ST3, TMCC1, GRIK2, TMPRSS4, RBFOX3, KCNB2, FCRL1,
MEGF11, WNT7A, ERC2, CSF1R, ABCG1, CARM1, RNF181, TRPM8, AKAP6, ZNF582, APBB2, MYRIP, LOC100128554, NALF1, KYNU, MTPAP, ZNF608, NGFR, TIMCC, MMP14, CFAP54, TAF8, ATXN3, OR51B5, GPC6,
RASGRP1, STPG4, EOGT, AKAP13, C19orf38, MDH1, TNR, GABRB3, NEBL, MYO1D, PPP2R2C, ACACA, GRK5, RDX, LIPC, ABCA1, PCDHGC4, ANO2, RORC, PDGFC, CBY2, ANKFN1, DSCAM, GNA14, ARID1B,
HLA-F-AS1, ZDHHC21, GPLD1, BTRC, CDH2, CRBN, HECW1, NTRK3, PHF24, PLGRKT, DISC1, HK1, SETX, GFRA2, RFX2, DNAH5, SDK2, PREPL, SAXO1, JAKMIP1, RPGRIP1, FCAMR, GPR180, DRD2, DNAH14,
PKN1, RCC2, GABRA4, ABL1, FAM219B, MPI, FAM13C, LOC284395, MORN1, RIMBP2, DENND1A, SGCB, MTERF4, NRDC, RBM18, ARHGAP17, PLEKHA8P1, ETFRF1, ZFTRAF1, FOXH1, DPYD, USP28, ANLN, TRIM21, MCU,
NRCAM, PRTFDC1, PDE1C, MYOM2, FAM149A, PEBP4, PPFIA2, EFCAB13, TMEM229B, PAFAH1B1, YAF2, RMP64, ZNF215, GLRA3, ABCC4, TSPAN5, PSD3, NDUFS8, C10orf88, PLSCR4, CRYBG1, TNNT3, MAP3K7CL, MEIS2, RCVRN,
UGT1A1, CPNE8, CNTN5, KCNJ3, EGFR, DPEP1, MYO10, SBF2, TANGO2, TBCD, RMDN2, POU6F2, ATRN, TXNRD2, UBE2D3, HPF1, USP3, RNF43, PHYH, CEP350, ATF5, SMPD3, SLC35D4, TNFSF11, TUT7,
SPINK8, ZNF3, ANKAR, WDFY2, NFKBIZ, UQCRB, GALNT14, CMBL, SCAMP1, MRPL36, EXT1, TBC1D7, TRIM34, RNF212, PTPRO, BIRC5, RCBTB1, MEIOB, SLC35F3, GNL2, MYLK-AS1, PTGIS, PNPLA3, SHANK3, PSMA2,
CNST, RMDN3, C1orf162, RUNX2, RSPRY1, USP49, L3HYPDH, INKA2, GUCY2C, CFAP61, LIMK2, IL17RD, TRIM54, ZNF304, DNM1, RESF1, FBXO45, CPT1A, FHIP2B, NEK9, EIF4G3, LOC100630923, RBMS2, ART3, IVD,
FAM81A, AKAP3, VAMP8, SH3TC1, FRYL, MYH11, LYRM7, CDH23, ZG16B, ELAPOR1, RGL1, PLEC, IRS1, WASL, ASRGL1, AXIN1, DGKE, TARBP1, DGKD, CSF3R, PUS7L, MAEA, ANXA6, NDC80, NMT1,
STX7, ME2, FLYWCH1, TMEM232, IL16, PLEKHG4B, DEAF1, DOCK10, SRC, PVT1, PAXIP1, ARHGAP26, MGME1, SESTD1, ZSCAN31, LRRC47, MCMBP, LSM14A, GCKR, MAS1, CCDC174, PRRC2A, TMEM220, XPO7, AK5,
GSR, IL10, BCAS4, HECW2, FLVCR1, SP140, RPN2, MIB1, ABCC10, HIGD1C, PLEKHM3, DNAH17, CPLX4, GGNBP2, NLRC5, IFT57, CDC16, WNT16, IQGAP1, NOM1, GATB, DYRK1A, PYY, TESPA1, NUP188,
LINC00254, RBM27, PRPSAP2, ITGB1BP1, ROBO1, TTC17, HMBOX1, ZNF616, GFM2, HFE, PFN4, DOCK9, ADGRD2, WDR59, WNT5B, PPP1CB, FYB1, MADD, ZNF57, ITGB3BP, SEMA3F, DLEU2, PML, TOR3A, CACNA1I,
FKBP15, SUFU, TRIM44, TRPV3, PALD1, ATXN1, NDRG4, CPNE5, GATA4, UTP18, C1orf52, OMA1, ZNF429, SPAST, LRGUK, RNF10, STIMATE-MUSTN1, CDC34, GYS2, HIVEP3, CRYAB, NUP50, YBX1, FURIN, NCOA1,
DMXL2, CDCA7, KLF12, ARHGAP40, CRYBG2, ZNF75A, CUL5, NARS2, KREMEN1, IGFBPL1, ZNF221, INPP1, HLA-DMB, PSMG2, LYPD5, ATM, COG5, GCK, TMC2, IMMP2L, CSRNP2, LOC100130987, LSS, KLHDC8B, AGR2,
LOC100506498, ATP2B4, MOV10L1, ST8SIA6, ATG3, BBS12, ZNF767P, LRRC69, CADPS, ABCF2, RIPK1, UBE2E1, SLAIN1, SRPK2, AK3, FBXL17, CBLB, CEP63, SLC17A7, ODF1, TANC1, CDKAL1, KLF3, ADAMTS12, COL24A1,
KIAA1217, ZBTB40, SNAP91

Link: http://jjwanglab.org/gwasdb/gwasdb2/gwasdb2/go_trait/DOID:9500
